46,XX sex reversal 4
Mus musculus, Alliance of Genome Resources disease annotations

A 46,XX sex reversal that has material basis in heterozygous mutation in the NR5A1 gene on chromosome 9q33.3.

Identifier: DOID:0111764
Synonyms: SRXX4
Parent terms: is a autosomal dominant disease; is a 46,XX sex reversal
Evidence codes: IEA electronic annotation

Associated genes (1):
- Nr5a1 (nuclear receptor subfamily 5, group A, member 1): implicated via orthology, IEA based on NR5A1 (Hsa)
